XRCC5 (X-ray repair cross complementing 5) (part 6 of 8)
Homo sapiens, GTRD 20.06

Method: at least one ChIP-seq meta-cluster of the factor in the promoter, -1000 to +100 bp from the transcription start site

Bound genes, continued:
MAF1, MAFA, MAFB, MAFF, MAFG, MAFG-AS1, MAFK, MAFTRR, MAG, MAGEA12, MAGEB1, MAGEB2, MAGED1, MAGED2, MAGEE1, MAGEF1, MAGI1, MAGI2, MAGI2-AS3, MAGI3, MAGIX, MAGOH, MAGOH-DT, MAGOHB, MAGT1,
MAHAC, MAIP1, MAJIN, MAK, MAK16, MAL2, MALAT1, MALL, MALRD1, MALSU1, MALT1, MAMDC4, MAML1, MAML2, MAML3, MAN1A1, MAN1A2, MAN1B1, MAN1B1-DT, MAN1C1, MAN2A1, MAN2A2, MAN2B1, MAN2B2, MAN2C1,
MANBA, MANBAL, MANCR, MANEA, MANEA-DT, MANEAL, MANF, MANSC1, MAOA, MAOB, MAP1A, MAP1B, MAP1LC3A, MAP1LC3B, MAP1S, MAP2, MAP2K1, MAP2K2, MAP2K3, MAP2K4, MAP2K4P1, MAP2K5, MAP2K5-DT, MAP2K6, MAP2K7,
MAP3K1, MAP3K10, MAP3K11, MAP3K12, MAP3K13, MAP3K14, MAP3K15, MAP3K19, MAP3K2, MAP3K2-DT, MAP3K20, MAP3K21, MAP3K3, MAP3K4, MAP3K4-AS1, MAP3K5, MAP3K6, MAP3K7, MAP3K7CL, MAP3K8, MAP3K9, MAP3K9-DT, MAP4, MAP4K1, MAP4K1-AS1,
MAP4K2, MAP4K3, MAP4K3-DT, MAP4K4, MAP4K5, MAP7, MAP7-AS1, MAP7D1, MAP7D2, MAPDA, MAPK1, MAPK10, MAPK11, MAPK12, MAPK13, MAPK14, MAPK15, MAPK1IP1L, MAPK3, MAPK6, MAPK6-DT, MAPK7, MAPK8, MAPK8IP1, MAPK8IP2,
MAPK8IP3, MAPK9, MAPK9-DT, MAPKAP1, MAPKAPK2, MAPKAPK3, MAPKAPK5, MAPKAPK5-AS1, MAPKBP1, MAPRE1, MAPRE2, MAPRE3-AS1, MAPT, MAPT-IT1, MARCHF10, MARCHF2, MARCHF3, MARCHF4, MARCHF5, MARCHF6, MARCHF6-DT, MARCHF7, MARCHF8, MARCHF9, MARCKS,
MARCKSL1, MARF1, MARK2, MARK2P19, MARK3, MARK4, MARS1, MARS2, MARVELD1, MASCRNA, MASP2, MAST1, MAST2, MAST3, MAST4, MASTL, MAT1A, MAT2A, MAT2B, MATCAP1, MATCAP2, MATK, MATN1, MATN1-AS1, MATN2,
MATN3, MATN4, MATR3, MAU2, MAVS, MAX, MAZ, MB, MBD1, MBD2, MBD3, MBD3L1, MBD4, MBD5, MBD6, MBIP, MBL1P, MBL2, MBLAC1, MBLAC2, MBNL1, MBNL1-AS1, MBNL2, MBNL3, MBOAT1,
MBOAT2, MBOAT4, MBOAT7, MBP, MBTD1, MBTPS1, MBTPS2, MC3R, MC5R, MCAM, MCAT, MCC, MCCC1, MCCC2, MCEE, MCF2L, MCF2L2, MCFD2, MCFD2-AS1, MCHR1, MCIDAS, MCL1, MCM10, MCM2, MCM3,
MCM3AP, MCM3AP-AS1, MCM4, MCM5, MCM6, MCM7, MCM8, MCM8-AS1, MCM9, MCMBP, MCMDC2, MCOLN1, MCPH1, MCPH1-DT, MCRIP1, MCRIP2, MCRS1, MCTP1, MCTS1, MCTS2, MCU, MCUB, MCUR1, MDC1, MDFI,
MDGA1, MDH1, MDH1B, MDH2, MDK, MDM2, MDM4, MDN1, MDP1, ME1, ME2, MEA1, MEAF6, MEAK7, MECOM, MECP2, MECR, MED1, MED10, MED11, MED12, MED12L, MED13, MED13L, MED14,
MED15, MED15P9, MED16, MED17, MED18, MED19, MED20, MED21, MED22, MED23, MED24, MED25, MED26, MED27, MED28, MED28-DT, MED29, MED30, MED31, MED4, MED7, MED8, MED9, MEF2A, MEF2C,
MEF2C-AS1, MEF2C-AS2, MEF2D, MEGF10, MEGF11, MEGF6, MEGF8, MEGF9, MEIG1, MEIS1, MEIS2, MEIS3, MELK, MELTF, MELTF-AS1, MEMO1, MEMO1P4, MEN1, MEPCE, MERTK, MESD, MEST, MET, METAP1, METAP1D,
METAP2, Metazoa_SRP, METRN, METRNL, METTL1, METTL13, METTL14, METTL14-DT, METTL15, METTL16, METTL17, METTL18, METTL21A, METTL21AP1, METTL22, METTL23, METTL25, METTL25B, METTL27, METTL2A, METTL2B, METTL3, METTL4, METTL5, METTL6,
METTL8, METTL9, MEX3A, MEX3B, MEX3C, MEX3D, MFAP1, MFAP3, MFF, MFF-DT, MFGE8, MFN1, MFN2, MFNG, MFSD1, MFSD11, MFSD12, MFSD2A, MFSD2B, MFSD6, MFSD8, MGA, MGAT1, MGAT2, MGAT3,
MGAT4A, MGAT4B, MGAT5, MGAT5B, MGC16275, MGLL, MGME1, MGRN1, MGST1, MGST2, MGST3, MHENCR, MIA2, MIA2-AS1, MIA3, MIAT, MIATNB, MIB1, MIB2, MICA, MICAL1, MICAL2, MICAL3, MICALL1, MICALL2,
MICB, MICOS10, MICOS10-DT, MICOS13, MICU2, MICU3, MID1IP1, MIDEAS, MIDEAS-AS1, MIDN, MIEF1, MIEF2, MIEN1, MIER1, MIER2, MIER3, MIF, MIF4GD, MIF4GD-DT, MIGA1, MIGA2, MIIP, MILIP, MILR1, MIMS1,
MIMS2, MIMT1, MINCR, MINDY1, MINDY2, MINDY2-DT, MINDY3, MINDY4, MINK1, MINPP1, MIOS, MIOX, MIP, MIPEP, MIPEPP3, MIPOL1, MIR1-1HG, MIR100HG, MIR101-2, MIR103A2, MIR103B2, MIR106B, MIR1203, MIR1205, MIR1207,
MIR1208, MIR1224, MIR1238, MIR1245B, MIR1250, MIR126, MIR1260B, MIR1284, MIR1289-1, MIR1299, MIR1302-3, MIR130A, MIR130AHG, MIR132, MIR1322, MIR1323, MIR142HG, MIR145, MIR146B, MIR1470, MIR148A, MIR148B, MIR149, MIR150, MIR152,
MIR153-1, MIR1538, MIR17HG, MIR181A2HG, MIR181B2, MIR183, MIR191, MIR1915, MIR1915HG, MIR193B, MIR193BHG, MIR194-2HG, MIR196A1, MIR199B, MIR200B, MIR2113HG, MIR212, MIR219A1, MIR223HG, MIR2276, MIR22HG, MIR25, MIR300, MIR301B, MIR30B,
MIR3124, MIR3128, MIR3130-1, MIR3131, MIR3132, MIR3142HG, MIR3143, MIR3153, MIR3154, MIR3155A, MIR3163, MIR3165, MIR3174, MIR3178, MIR3180-4, MIR3180-5, MIR3181, MIR3185, MIR3187, MIR3188, MIR3189, MIR3190, MIR3193, MIR3195, MIR3196,
MIR3199-2, MIR32, MIR320A, MIR325HG, MIR331, MIR338, MIR345, MIR34AHG, MIR3613, MIR3621, MIR3622B, MIR3646, MIR3649, MIR3650, MIR3651, MIR3659, MIR3659HG, MIR365A, MIR3661, MIR3663, MIR3665, MIR3667HG, MIR3675, MIR3677, MIR3678,
MIR3680-1, MIR3681HG, MIR3684, MIR3686, MIR373, MIR375, MIR378A, MIR378D2HG, MIR3909, MIR3912, MIR3913-1, MIR3926-2, MIR3928, MIR3936HG, MIR3939, MIR3945HG, MIR3975, MIR3976HG, MIR425, MIR4257, MIR4258, MIR4259, MIR4276, MIR4277, MIR429,
MIR4300HG, MIR4309, MIR4314, MIR4322, MIR4324, MIR4421, MIR4425, MIR4429, MIR4434, MIR4435-2HG, MIR4437, MIR4441, MIR4443, MIR4448, MIR4449, MIR4453HG, MIR4456, MIR4458HG, MIR4462, MIR4466, MIR4470, MIR4479, MIR4487, MIR449C, MIR4500HG,
MIR4505, MIR4512, MIR4515, MIR4519, MIR4521, MIR4522, MIR4525, MIR4530, MIR4531, MIR4637, MIR4638, MIR4645, MIR4646, MIR4648, MIR4654, MIR4659A, MIR4659B, MIR4664, MIR4665, MIR4672, MIR4673, MIR4674, MIR4690, MIR4692, MIR4703,
MIR4706, MIR4710, MIR4716, MIR4726, MIR4727, MIR4728, MIR4729, MIR4733, MIR4733HG, MIR4734, MIR4735, MIR4736, MIR4740, MIR4746, MIR4754, MIR4757, MIR4766, MIR4779, MIR4780, MIR4790, MIR4795, MIR4999, MIR499A, MIR5008, MIR5087,
MIR5091, MIR5093, MIR5188, MIR5189, MIR5197, MIR548AL, MIR548AS, MIR548AW, MIR548H2, MIR548H4, MIR549A, MIR550B1, MIR5571, MIR5580, MIR5587, MIR5588, MIR567, MIR5689HG, MIR5695, MIR5696, MIR5698, MIR570, MIR5707, MIR5708, MIR574,
MIR6068, MIR607, MIR6075, MIR6077, MIR6081, MIR6089, MIR6090, MIR6127, MIR616, MIR633, MIR638, MIR641, MIR6508, MIR6515, MIR657, MIR659, MIR6715A, MIR6718, MIR6722, MIR6728, MIR6737, MIR6745, MIR6771, MIR6775, MIR6779,
MIR6781, MIR6782, MIR6786, MIR6788, MIR6790, MIR6795, MIR6797, MIR6815, MIR6816, MIR6821, MIR6832, MIR6833, MIR6853, MIR6860, MIR6864, MIR6865, MIR6881, MIR6892, MIR7-3, MIR7-3HG, MIR7111, MIR7153, MIR7155, MIR7156, MIR7157,
MIR759, MIR760, MIR762, MIR762HG, MIR7845, MIR7849, MIR7973-1, MIR7973-2, MIR7974, MIR7977, MIR8056, MIR8059, MIR8083, MIR8089, MIR877, MIR9-1HG, MIR9-3HG, MIR924HG, MIR93, MIR933, MIR942, MIR96, MIR99AHG, MIRLET7I, MIS12,
MIS18BP1, MISFA, MISO1, MISP3, MITD1, MITF, MIX23, MIXL1, MKI67, MKKS, MKLN1, MKLN1-AS, MKNK1, MKNK2, MKRN1, MKRN2, MKRN3, MKS1, MLEC, MLF1, MLF1-DT, MLF2, MLH1, MLIP-IT1, MLLT1,
MLLT10, MLLT3, MLLT6, MLNR, MLPH, MLST8, MLX, MLXIP, MLXIPL, MLYCD, MMAB, MMACHC, MMADHC, MMD, MME, MMEL1, MMEL1-AS1, MMP10, MMP11, MMP15, MMP19, MMP2, MMP20, MMP24OS, MMP25,
MMP7, MMRN1, MMRN2, MMS19, MMS22L, MMUT, MNAT1, MND1, MNMIP1, MNS1, MNT, MNX1, MOAP1, MOB1A, MOB1B, MOB3A, MOB3B, MOB3C, MOB4, MOBP, MOCOS, MOCS1, MOCS3, MOGAT1, MOGAT3,
MOGS, MOK, MON1A, MON1B, MON2, MORC1, MORC2, MORC2-AS1, MORC3, MORF4L1, MORF4L2, MORN1, MORN2, MORN3, MORN4, MORN5, MOSMO, MOSPD2, MOSPD3, MOV10, MOV10L1, MOXD1, MPC1, MPC2, MPDU1,
MPDU1-AS1, MPDZ, MPG, MPHOSPH10, MPHOSPH6, MPHOSPH8, MPHOSPH9, MPI, MPIG6B, MPLKIP, MPND, MPP1, MPP2, MPP3, MPP4, MPP7, MPPE1, MPPED2, MPST, MPV17, MPV17L2, MPZ, MPZL1, MPZL2, MR1,
MRAP, MRAP2, MRAS, MREG, MRFAP1, MRFAP1L1, MRFAP1L2, MRGBP, MRGPRF, MRGPRG-AS1, MRI1, MRM1, MRM2, MRM3, MRNIP, MRNIP-DT, MRO, MROCKI, MROH1, MROH5, MROH6, MROH8, MRPL1, MRPL10, MRPL11,
MRPL12, MRPL13, MRPL14, MRPL15, MRPL16, MRPL17, MRPL18, MRPL19, MRPL2, MRPL20, MRPL20-AS1, MRPL21, MRPL22, MRPL24, MRPL27, MRPL28, MRPL3, MRPL30, MRPL32, MRPL33, MRPL34, MRPL35, MRPL36, MRPL37, MRPL38,
MRPL39, MRPL4, MRPL40, MRPL41, MRPL43, MRPL44, MRPL45, MRPL46, MRPL47, MRPL48, MRPL49, MRPL50, MRPL51, MRPL52, MRPL53, MRPL54, MRPL55, MRPL57, MRPL57P7, MRPL58, MRPL9, MRPS10, MRPS11, MRPS12, MRPS14,
MRPS15, MRPS16, MRPS17, MRPS17P1, MRPS18A, MRPS18B, MRPS18C, MRPS2, MRPS21, MRPS22, MRPS23, MRPS24, MRPS25, MRPS26, MRPS27, MRPS28, MRPS30, MRPS30-DT, MRPS31, MRPS31P5, MRPS33, MRPS34, MRPS35, MRPS5, MRPS6,
MRPS7, MRPS9-AS2, MRRF, MRS2, MRTFA, MRTFB, MRTO4, MS4A6E, MSANTD1, MSANTD2, MSANTD2-AS1, MSANTD3, MSANTD4, MSH2, MSH3, MSH5, MSH5-SAPCD1, MSH6, MSI1, MSI2, MSI2-AS1, MSL1, MSL2, MSL3, MSL3P1,
MSLNL, MSMO1, MSMP, MSR1, MSRA, MSRB1, MSRB2, MSRB3, MST1, MST1L, MST1R, MSTO1, MSX1, MT-ATP6, MT-ATP8, MT-CO2, MT-CO3, MT-CYB, MT-ND1, MT-ND2, MT-ND3, MT-ND4, MT-ND4L, MT-RNR1, MT-RNR2,
MT-TA, MT-TC, MT-TD, MT-TF, MT-TG, MT-TH, MT-TI, MT-TK, MT-TL1, MT-TM, MT-TN, MT-TP, MT-TR, MT-TS1, MT-TS2, MT-TV, MT-TY, MT1A, MT1F, MT1G, MT1M, MT1X, MT2A, MTA1, MTA2,
MTA3, MTARC1, MTARC2, MTATP6P21, MTATP6P26, MTBP, MTCH1, MTCH2, MTCL1, MTCL2, MTCO1P5, MTCO2P5, MTCO3P12, MTCO3P23, MTCO3P41, MTCO3P47, MTCP1, MTDH, MTERF1, MTERF2, MTERF3, MTERF4, MTF1, MTF2, MTFMT,
MTFP1, MTFR1, MTFR1L, MTFR2, MTG1, MTG2, MTHFD1, MTHFD1L, MTHFD2, MTHFD2L, MTHFR, MTHFSD, MTIF2, MTIF3, MTLN, MTM1, MTMR10, MTMR11, MTMR12, MTMR14, MTMR2, MTMR4, MTMR9, MTMR9LP, MTNAP1,
MTNAP1P1, MTND2P40, MTND3P12, MTND4LP23, MTND5P11, MTND6P4, MTNR1A, MTO1, MTOR, MTPAP, MTPN, MTR, MTRES1, MTREX, MTRF1, MTRF1L, MTRFR, MTRR, MTSS1, MTSS2, MTTP, MTURN, MTUS1, MTUS1-DT, MTUS2,
MTX1, MTX2, MTX3, MUC1, MUC12, MUC12-AS1, MUC20, MUC22, MUC3A, MUCL1, MUCL3, MUL1, MUS81, MUSTN1, MUTYH, MVB12A, MVB12B, MVD, MVK, MVP, MX1, MX2, MXD1, MXD3, MXD4,
MXI1, MXRA7, MXRA8, MYADM, MYB, MYBBP1A, MYBL1, MYBL2, MYBPC1, MYBPC2, MYBPHL, MYC, MYCBP, MYCBP2, MYCL, MYCL-AS1, MYCN, MYCNOS, MYD88, MYDGF, MYEF2, MYEOV, MYG1, MYH10, MYH16,
MYH7, MYH7B, MYH9, MYH9-DT, MYL11, MYL12-AS1, MYL12A, MYL12B, MYL4, MYL5, MYL6, MYL6B, MYL6B-AS1, MYL9, MYLIP, MYLK, MYLK3, MYNN, MYO10, MYO15A, MYO15B, MYO18A, MYO19, MYO1A, MYO1B,
MYO1B-AS1, MYO1C, MYO1D, MYO1E, MYO1F, MYO3A, MYO3B-AS1, MYO5A, MYO5C, MYO6, MYO7A, MYO9A, MYO9B, MYOCD, MYOCOS, MYOF, MYOM1, MYOM2, MYOM3, MYORG, MYOZ3, MYPN, MYPOP, MYRF, MYRIP,
MYSM1, MZF1, MZT1, MZT2A, MZT2B, N4BP1, N4BP2, N4BP2L1, N4BP2L2, N4BP3, NAA10, NAA15, NAA16, NAA20, NAA25, NAA30, NAA35, NAA38, NAA40, NAA50, NAA50P2, NAA60, NAA80, NAAA, NAALAD2,
NAALADL1, NAALADL2, NAB1, NAB2, NABP1, NABP2, NACA, NACA4P, NACAD, NACC1, NACC2, NADK, NADK2, NADSYN1, NAE1, NAGA, NAGK, NAGLU, NAGPA, NAGPA-AS1, NAGS, NAIF1, NALF1, NALT1, NAMPT,
NAMPT-AS1, NANOS1, NANOS3, NANS, NAP1L1, NAP1L4, NAPA, NAPB, NAPEPLD, NAPG, NAPRT, NARF, NARF-AS2, NARS1, NARS2, NASP, NAT1, NAT10, NAT14, NAT8, NAT9, NATD1, NAV1, NAV2, NAV2-AS3,
NAXD, NAXD-AS1, NAXE, NBAS, NBDY, NBEA, NBEAL1, NBEAL2, NBEAP2, NBN, NBPF1, NBPF11, NBPF12, NBPF15, NBPF19, NBPF25P, NBPF26, NBPF3, NBR1, NBR2, NCAM1, NCAM1-AS2, NCAM2, NCAPD2, NCAPD3,
NCAPG, NCAPG2, NCAPH, NCAPH2, NCBP1, NCBP2, NCBP2-AS1, NCBP2AS2, NCBP2L, NCBP3, NCDN, NCEH1, NCF2, NCF4, NCK1, NCK1-DT, NCK2, NCKAP1, NCKAP1L, NCKAP5L, NCKIPSD, NCLN, NCMAP, NCOA1, NCOA2,
NCOA3, NCOA4, NCOA5, NCOA5LP, NCOA6, NCOA7, NCOR1, NCOR2, NCR2, NCR3LG1, NCS1, NCSTN, NDC1, NDC80, NDE1, NDEL1, NDFIP1, NDFIP2, NDFIP2-AS1, NDOR1, NDRG1, NDRG2, NDRG3, NDRG4, NDST1,
NDST2, NDST3, NDUFA10, NDUFA11, NDUFA12, NDUFA13, NDUFA2, NDUFA3, NDUFA5, NDUFA5P3, NDUFA5P7, NDUFA6, NDUFA6-DT, NDUFA7, NDUFA8P1, NDUFA9, NDUFAB1, NDUFAF1, NDUFAF3, NDUFAF4, NDUFAF5, NDUFAF6, NDUFAF7, NDUFAF8, NDUFB1,
NDUFB10, NDUFB2, NDUFB2-AS1, NDUFB3, NDUFB4, NDUFB5, NDUFB6, NDUFB7, NDUFB8, NDUFB9, NDUFC1, NDUFC2, NDUFC2-KCTD14, NDUFS1, NDUFS2, NDUFS3, NDUFS4, NDUFS5, NDUFS6, NDUFS7, NDUFS8, NDUFV1, NDUFV1-DT, NDUFV2, NDUFV2-AS1,
NDUFV3, NEAT1, NEBL, NECAB2, NECAB3, NECAP1, NECAP2, NECTIN1, NECTIN2, NECTIN3, NECTIN4, NEDD1, NEDD4, NEDD4L, NEDD8, NEDD8-MDP1, NEDD9, NEGR1, NEIL1, NEIL2, NEIL3, NEK1, NEK10, NEK11, NEK2,
NEK2-DT, NEK3, NEK4, NEK5, NEK6, NEK7, NEK8, NEK9, NELFA, NELFB, NELFCD, NELFE, NELL2, NEMF, NEMP1, NEMP2, NEMP2-DT, NENF, NENFP3, NEO1, NEPRO-AS1, NES, NET1, NETO2, NEU1,
NEU2, NEU3, NEU4, NEURL1, NEURL1B, NEURL2, NEURL3, NEURL4, NEUROD4, NEUROG2, NEXN, NF1, NF2, NFASC, NFAT5, NFATC2, NFATC2IP, NFATC3, NFATC4, NFE2, NFE2L1, NFE2L1-DT, NFE2L2, NFE2L3, NFE4,
NFIA, NFIA-AS1, NFIA-AS2, NFIB, NFIC, NFIL3, NFIX, NFKB1, NFKB2, NFKBIA, NFKBIB, NFKBID, NFKBIL1, NFKBIZ, NFRKB, NFS1, NFU1, NFX1, NFXL1, NFYA, NFYB, NFYC, NGDN, NGEF, NGFR,
NGLY1, NGRN, NHEJ1, NHERF1, NHERF2, NHERF4, NHLH2, NHLRC1, NHLRC2, NHLRC3, NHLRC4, NHP2, NHSL1, NHSL3, NIBAN1, NIBAN2, NIBAN3, NICN1, NICOL1, NID1, NID2, NIF3L1, NIFK, NIFK-AS1, NIN,
NINJ1, NINJ2, NINL, NIP7, NIPA1, NIPA2, NIPA2P1, NIPAL1, NIPAL2, NIPAL3, NIPBL, NIPSNAP1, NIPSNAP2, NIPSNAP3B, NISCH, NIT1, NIT2, NKAIN1, NKAIN2, NKAIN3, NKAIN4, NKAP, NKAPD1, NKAPP1, NKD1,
NKD2, NKIRAS1, NKIRAS2, NKPD1, NKRF, NKTR, NKX2-1, NKX2-5, NKX3-1, NKX3-2, NKX6-3, NLE1, NLGN1, NLGN2, NLGN4Y, NLK, NLN, NLRC4, NLRC5, NLRP1, NLRP12, NLRP14, NLRP6, NLRP7, NLRX1,
NMB, NMBR, NME1, NME1-NME2, NME2, NME3, NME4, NME6, NME7, NME8, NME9, NMNAT1, NMNAT3, NMRAL1, NMRAL2P, NMRK1, NMRK2, NMT1, NMT2, NMU, NMUR1, NMUR2, NNMT, NNT, NOA1,
NOAZFP, NOB1, NOC2L, NOC2LP1, NOC3L, NOC4L, NOCT, NOD1, NOD2, NODAL, NOG, NOL10, NOL11, NOL12, NOL3, NOL4, NOL4L, NOL4L-DT, NOL6, NOL7, NOL8, NOL9, NOLC1, NOM1, NOMO1,
NOMO2, NOMO3, NONO, NOP10, NOP14, NOP16, NOP2, NOP35P1, NOP53, NOP53-AS1, NOP56, NOP58, NOP9, NOPCHAP1, NORAD, NOS1AP, NOS3, NOSIP, NOSTRIN, NOTCH1, NOTCH2, NOTCH2P1, NOTCH3, NOTCH4, NOTUM,
NOVA1, NOVA1-DT, NOVA2, NOX4, NOX5, NOXA1, NOXO1, NPAS1, NPAS2, NPAT, NPB, NPBWR2, NPC1, NPC1L1, NPC2, NPDC1, NPFF, NPFFR1, NPHP1, NPHP3, NPHP3-ACAD11, NPHP4, NPHS1, NPIPB2, NPL,
NPLOC4, NPM1, NPM1P39, NPM2, NPM3, NPPA-AS1, NPPB, NPPC, NPR1, NPR3, NPRL2, NPRL3, NPTN, NPTX1, NPTXR, NPVF, NPW, NPY1R, NPY6R, NQO1, NQO1-AS1, NQO1-DT, NQO2, NQO2-AS1, NR0B2,
NR1D1, NR1D2, NR1H2, NR1H3, NR1H4, NR1I2, NR1I3, NR2C1, NR2C2, NR2C2AP, NR2E1, NR2F1, NR2F1-AS1, NR2F2, NR2F2-AS1, NR2F6, NR3C1, NR3C1P1, NR3C2, NR4A1, NR4A2, NR4A3, NR5A1, NR5A2, NR6A1,
NRARP, NRAV, NRBF2, NRBP1, NRBP2, NRCAM, NRDC, NREP, NRF1, NRG1, NRG2, NRG4, NRGN, NRIP1, NRIP3, NRIP3-DT, NRL, NRM, NRN1, NRN1L, NRP1, NRP2, NRROS, NRSN2, NRSN2-AS1,
NRTN, NRXN1, NRXN2, NRXN3, NSA2, NSD1, NSD2, NSD3, NSDHL, NSFL1C, NSG1, NSG2, NSL1, NSMCE1, NSMCE1-DT, NSMCE2, NSMCE3, NSMCE4A, NSMF, NSRP1, NSUN2, NSUN3, NSUN4, NSUN5, NSUN6,
NT5C, NT5C1A, NT5C2, NT5C3A, NT5C3B, NT5DC1, NT5DC2, NT5DC3, NT5DC4, NT5E, NT5M, NTAN1, NTAQ1, NTF3, NTHL1, NTMT1, NTN1, NTN4, NTNG1, NTNG2, NTPCR, NTRK1, NTSR1, NUAK2, NUB1,
NUBP1, NUBP2, NUBPL, NUCB1, NUCB2, NUCKS1, NUCLEOLIN, NUDC, NUDCD1, NUDCD2, NUDCD3, NUDT1, NUDT12, NUDT13, NUDT14, NUDT15, NUDT16, NUDT16-DT, NUDT16L1, NUDT16L2P, NUDT17, NUDT18, NUDT19, NUDT2, NUDT21,
NUDT22, NUDT3, NUDT4, NUDT5, NUDT6, NUDT7, NUDT8, NUDT9, NUF2, NUFIP2, NUMA1, NUMBL, NUP107, NUP133, NUP153, NUP155, NUP160, NUP188, NUP205, NUP210, NUP210L, NUP210P1, NUP214, NUP35, NUP37,
NUP42, NUP43, NUP50, NUP50-DT, NUP54, NUP58, NUP62, NUP85, NUP88, NUP93, NUP93-DT, NUP98, NUPR1, NUS1, NUSAP1, NUTF2, NUTM1, NUTM2A-AS1, NUTM2B-AS1, NVL, NXF1, NXN, NXPE3, NXPH1, NXPH4,
NXT1, NXT2, NYAP1, NYAP2, NYNRIN, OAF, OARD1, OAS1, OAS3, OASL, OASL2P, OAT, OAZ1, OAZ2, OAZ3, OBI1, OBSCN-AS1, OBSL1, OCEL1, OCIAD1, OCLN, OCRL, ODAD1, ODAD3, ODAD4,
ODAM, ODAPH, ODC1, ODF2, ODF2L, ODR4, OFD1, OGA, OGDH, OGDHL, OGFOD1, OGFOD2, OGFOD3, OGFR, OGFR-AS1, OGFRL1, OGG1, OGT, OIP5, OIP5-AS1, OLA1, OLFM1, OLFM2, OLFML1, OLFML2A,
OLFML2B, OLFML3, OLIG2, OLMALINC, OLR1, OMA1, ONECUT1, ONECUT2, ONECUT3, OOEP, OPA1, OPA3, OPLAH, OPN3, OPRK1, OPRL1, OPRM1, OPTN, OR1C1, OR1X1P, OR1X5P, OR2AT2P, OR2H1, OR2W1-AS1, OR51B5,
OR52J1P, OR5B10P, OR7E14P, OR7E18P, OR7M1P, ORAI1, ORAI2, ORAI3, ORC1, ORC2, ORC3, ORC4, ORC5, ORC6, ORM1, ORMDL1, ORMDL2, ORMDL3, OS9, OSBP2, OSBPL10, OSBPL11, OSBPL3, OSBPL6, OSBPL7,
OSBPL8, OSBPL9, OSCAR, OSCP1, OSER1, OSER1-DT, OSGEPL1, OSGEPL1-AS1, OSGIN1, OSGIN2, OSMR, OSR1, OSR2, OST4, OSTC, OSTF1, OSTM1, OSTM1-AS1, OTOA, OTOP2, OTOR, OTUB1, OTUB2, OTUD1, OTUD3,
OTUD4, OTUD5, OTUD6B, OTUD6B-AS1, OTUD7A, OTUD7B, OTULIN, OTULIN-DT, OTULINL, OTX1, OVCA2, OVCH2, OVGP1, OVOL2, OVOS2P, OXA1L, OXA1L-DT, OXCT1, OXLD1, OXNAD1, OXR1, OXSM, OXSR1, OXT, OXTR,
P2RX4, P2RX5, P2RX6, P2RX7, P2RY1, P2RY11, P2RY2, P2RY6, P2RY8, P3H1, P3H2, P3H2-AS1, P3H3, P3H4, P4HA1, P4HA2, P4HA3, P4HB, P4HTM, PA2G4, PAAF1, PABIR1, PABIR3, PABPC1, PABPC1L,
PABPC4, PABPN1, PACC1, PACRG, PACRG-AS1, PACRG-AS2, PACRGL, PACS1, PACS2, PACSIN1, PACSIN2, PACSIN3, PADI1, PADI2, PADI3, PADI4, PAF1, PAFAH1B1, PAFAH1B2, PAFAH1B3, PAFAH2, PAGE2, PAGR1, PAH, PAICS,
PAIP1, PAIP1P1, PAIP2, PAIP2B, PAK1, PAK1IP1, PAK2, PAK4, PAK5, PAK6-AS1, PALB2, PALD1, PALLD, PALM, PALM2AKAP2, PALM3, PALMD, PALS1, PALS2, PAM, PAM16, PAN2, PAN3, PANK1, PANK1-AS1,
PANK2, PANK3, PANK4, PANO1, PANX1, PAOX, PAPLN, PAPOLA, PAPOLG, PAPSS1, PAQR3, PAQR4, PAQR7, PAQR8, PARAIL, PARD3, PARD3B, PARD6A, PARD6B, PARD6G, PARD6G-AS1, PARG, PARGP1, PARK7, PARL,
PARM1, PARN, PARP1, PARP10, PARP11, PARP12, PARP14, PARP16, PARP1P1, PARP2, PARP3, PARP4, PARP6, PARP8, PARP9, PARPBP, PARS2, PART1, PARVA, PARVB, PARVG, PASK, PATJ, PATL1, PATL1-DT,
PATL2, PATZ1, PAWR, PAX1, PAX3, PAX5, PAX6, PAX8, PAX8-AS1, PAX9, PAXBP1, PAXBP1-AS1, PAXIP1, PAXIP1-DT, PBDC1, PBK, PBLD, PBRM1, PBX1, PBX1-AS1, PBX2, PBX3, PBX4, PBXIP1, PC,
PCAT19, PCAT4, PCAT7, PCBD1, PCBD2, PCBP1, PCBP1-AS1, PCBP2, PCBP3, PCBP4, PCCA, PCCB, PCDH1, PCDH15, PCDH9, PCDHA1, PCDHA5, PCDHA7, PCDHA8, PCDHB10, PCDHB13, PCDHB15, PCDHB16, PCDHB17P, PCDHB18P,
PCDHB2, PCDHB3, PCDHB4, PCDHB6, PCDHB7, PCDHB8, PCDHB9, PCDHGA1, PCDHGA10, PCDHGA12, PCDHGA2, PCDHGA3, PCDHGA9, PCDHGB1, PCDHGB4, PCDHGB5, PCDHGB7, PCDHGC3, PCED1A, PCED1B, PCF11, PCGF1, PCGF2, PCGF3, PCGF3-AS1,
PCGF3-AS2, PCGF5, PCGF6, PCID2, PCIF1, PCK1, PCK2, PCLAF, PCLO, PCM1, PCMT1, PCMTD1, PCMTD2, PCNA, PCNP, PCNPP2, PCNT, PCNX1, PCNX2, PCNX3, PCNX4, PCNX4-DT, PCOLCE, PCOLCE-AS1, PCOTH,
PCP4, PCSK1, PCSK1N, PCSK2, PCSK4, PCSK5, PCSK6, PCSK6-AS1, PCSK7, PCSK9, PCTP, PCYOX1, PCYOX1L, PCYT1A, PCYT1B, PCYT2, PDAP1, PDCD1, PDCD10, PDCD11, PDCD2, PDCD2L, PDCD4, PDCD5, PDCD6,
PDCD6IP, PDCD6IPP2, PDCD7, PDCL, PDCL2, PDCL2P2, PDCL3, PDE11A, PDE1B, PDE2A, PDE2A-AS1, PDE3B, PDE4A, PDE4B, PDE4C, PDE4D, PDE4D-AS1, PDE4DIPP6, PDE5A, PDE6D, PDE6G, PDE7A, PDE7B, PDE7B-AS1, PDE8A,
PDE9A, PDF, PDGFA, PDGFB, PDGFC, PDGFD, PDGFRA, PDGFRB, PDHA1, PDHB, PDHX, PDIA2, PDIA3, PDIA4, PDIA5, PDIA6, PDIK1L, PDILT, PDK1, PDK2, PDK3, PDK4, PDLIM1, PDLIM2, PDLIM3,
PDLIM4, PDLIM5, PDLIM7, PDP1, PDP2, PDPK1, PDPR, PDPR2P, PDRG1, PDS5A, PDS5B, PDSS1, PDSS2, PDXDC1, PDXDC2P, PDXDC2P-NPIPB14P, PDXK, PDXP, PDXP-DT, PDYN-AS1, PDZD11, PDZD2, PDZD7, PDZD8, PDZD9,
PDZK1, PDZK1IP1, PEAK1, PEAK3, PEAR1, PEBP1, PEBP4, PECAM1, PECR, PEDS1, PEDS1-UBE2V1, PEF1, PEG10, PEG3, PELATON, PELI1, PELI2, PELI3, PELO, PELO-AS1, PELP1, PELP1-DT, PEMT, PEPD, PER1,
PER2, PER3, PERM1, PERP, PES1, PET100, PET117, PEX1, PEX10, PEX11A, PEX11B, PEX11G, PEX12, PEX13, PEX14, PEX16, PEX19, PEX2, PEX26, PEX3, PEX5, PEX5L, PEX6, PEX7, PFAS,
PFDN1, PFDN2, PFDN4, PFDN5, PFDN6, PFKFB2, PFKFB3, PFKFB3-AS1, PFKFB4, PFKL, PFKM, PFKP, PFN1, PFN2, PFN4, PGA5, PGAM1, PGAM5, PGAP1, PGAP2, PGAP3, PGAP4, PGAP6, PGBD1, PGBD2,
PGBD4, PGBD5, PGC, PGCKA1, PGD, PGF, PGGHG, PGGT1B, PGK1, PGLS, PGLS-DT, PGM1, PGM2, PGM2L1, PGM3, PGM5P2, PGP, PGPEP1, PGRMC1, PGRMC2, PGS1, PHACTR1, PHACTR2, PHACTR4, PHAF1,
PHAX, PHB1, PHB2, PHC1, PHC2, PHC3, PHETA1, PHF1, PHF10, PHF11, PHF12, PHF13, PHF14, PHF19, PHF2, PHF20, PHF21A, PHF23, PHF3, PHF5A, PHF6, PHF7, PHF8, PHGDH, PHIP,
PHKA1, PHKA2, PHKB, PHKG1, PHKG2, PHLDA1, PHLDA1-AS1, PHLDA2, PHLDA3, PHLDB1, PHLDB2, PHLDB3, PHLPP1, PHLPP2, PHOSPHO1, PHOSPHO2, PHPT1, PHRF1, PHTF1, PHTF2, PHYH, PHYHD1, PHYHIPL, PHYKPL, PI16,
PI4K2A, PI4K2B, PI4KA, PI4KB, PIANP, PIAS1, PIAS2, PIAS3, PIAS4, PICALM, PICART1, PICK1, PICSAR, PIDD1, PIERCE1, PIERCE2, PIEZO1, PIEZO2, PIF1, PIGA, PIGB, PIGBOS1, PIGC, PIGF, PIGG,
PIGH, PIGK, PIGL, PIGM, PIGN, PIGO, PIGO-AS1, PIGP, PIGQ, PIGR, PIGS, PIGT, PIGU, PIGV, PIGW, PIGX, PIGZ, PIH1D1, PIH1D2, PIK3AP1, PIK3C2A, PIK3C2B, PIK3C3, PIK3CA, PIK3CA-DT,
PIK3CB, PIK3CD, PIK3CDP1, PIK3CG, PIK3IP1, PIK3R1, PIK3R2, PIK3R3, PIK3R4, PIK3R5, PIKFYVE, PILRA, PILRB, PIM1, PIM2, PIM3, PIMREG, PIN1, PIN1-DT, PIN4, PINK1, PINX1, PIP4K2A, PIP4K2B, PIP4K2C,
PIP4P1, PIP4P2, PIP5K1A, PIP5K1B, PIP5K1C, PIP5KL1, PIPOX, PIR, PISD, PITHD1, PITPNA, PITPNA-AS1, PITPNB, PITPNC1, PITPNM1, PITPNM2, PITPNM3, PITRM1, PITX1, PITX1-AS1, PITX3, PIWIL2, PIWIL4, PJA2, PJVK,
PKD1, PKD1L2, PKD1P6, PKD2, PKD2L2, PKDCC, PKHD1, PKHD1-AS1, PKHD1L1, PKIA, PKIB, PKIG, PKLR, PKM, PKMP3, PKMYT1, PKN1, PKN2, PKN3, PKNOX1, PKNOX2, PKNOX2-DT, PKP1, PKP2, PKP3,
PKP4, PKP4-AS1, PLA2G12A, PLA2G15, PLA2G1B, PLA2G2E, PLA2G4B, PLA2G4C, PLA2G4C-AS1, PLA2G4D, PLA2G4E-AS1, PLA2G6, PLA2G7, PLAA, PLAAT5, PLAC1, PLAC8, PLAC9, PLAC9P1, PLAG1, PLAGL1, PLAGL2, PLAT, PLAU, PLAUR,
PLBD1, PLBD1-AS1, PLBD2, PLCB1-IT1, PLCB2, PLCB3, PLCB4, PLCD1, PLCD3, PLCD4, PLCG1, PLCG1-AS1, PLCH1, PLCH2, PLCL1, PLCL2, PLCXD1, PLCXD2, PLD1, PLD2, PLD3, PLD4, PLD5, PLD6, PLEC,
PLEKHA2, PLEKHA3, PLEKHA4, PLEKHA5, PLEKHA6, PLEKHA7, PLEKHA8, PLEKHA8P1, PLEKHB1, PLEKHB2, PLEKHD1, PLEKHF1, PLEKHF2, PLEKHG2, PLEKHG3, PLEKHG4, PLEKHG4B, PLEKHG5, PLEKHH1, PLEKHH2, PLEKHH3, PLEKHJ1, PLEKHM1, PLEKHM1P1, PLEKHM3,
PLEKHN1, PLEKHO1, PLEKHO2, PLEKHS1, PLG, PLGRKT, PLIN2, PLIN3, PLIN4, PLIN5, PLK1, PLK2, PLK3, PLK4, PLK5, PLLP, PLOD1, PLOD2, PLOD3, PLPBP, PLPP1, PLPP3, PLPP5, PLPP6, PLPP7,
PLPPR1, PLPPR2, PLPPR3, PLPPR4, PLRG1, PLS1, PLS3, PLSCR1, PLSCR2, PLSCR3, PLSCR4, PLSCR5, PLTP, PLXDC1, PLXNA3, PLXNB1, PLXNB3, PLXNC1, PLXND1, PMAIP1, PMEL, PMEPA1, PMF1, PMF1-BGLAP, PMFBP1,
PML, PMM1, PMP22, PMPCA, PMPCB, PMS1, PMS2, PMS2CL, PMS2P3, PMS2P4, PMVK, PNCK, PNISR, PNKD, PNKP, PNLDC1, PNLIPRP2, PNMA1, PNMA8A, PNMA8C, PNMT, PNN, PNO1, PNP, PNPLA1,
PNPLA2, PNPLA3, PNPLA4, PNPLA6, PNPLA7, PNPLA8, PNPO, PNPT1, PNRC1, PNRC1-DT, PNRC2, POC1A, POC1B-GALNT4, POC5, PODNL1, PODXL, PODXL2, POFUT1, POFUT2, POFUT3, POFUT4, POGK, POGLUT1, POGLUT2, POGLUT3,
POGZ, POLA1, POLA2, POLB, POLD1, POLD2, POLD3, POLD4, POLDIP2, POLDIP3, POLE, POLE2, POLE3, POLE4, POLG, POLG-DT, POLG2, POLH, POLI, POLK, POLL, POLM, POLN, POLQ, POLR1A,
POLR1B, POLR1C, POLR1E, POLR1F, POLR1G, POLR1H, POLR1HASP, POLR2B, POLR2C, POLR2D, POLR2E, POLR2F, POLR2F-AS1, POLR2G, POLR2H, POLR2I, POLR2J, POLR2J3-UPK3BL2, POLR2J4, POLR2K, POLR2L, POLR2M, POLR3A, POLR3B, POLR3C,
POLR3D, POLR3E, POLR3F, POLR3G, POLR3GL, POLR3K, POLRMT, POM121, POM121C, POM121L2, POMGNT1, POMK, POMP, POMT1, POMT2, POMZP3, PON1, PON2, PON3, POP1, POP4, POP5, POP7, POPDC1-AS1, POPDC2,
POR, PORCN, POT1, POTEF, POU2AF1, POU2F1, POU2F2, POU2F3, POU3F1, POU3F2, POU4F1, POU6F1, POU6F2, POU6F2-AS1, PPA1, PPA2, PPAN, PPAN-P2RY11, PPARA, PPARD, PPARG, PPARGC1A, PPARGC1B, PPAT, PPCDC,
PPCS, PPDPF, PPEF1, PPEF2, PPFIA1, PPFIA3, PPFIA4, PPFIBP1, PPFIBP2, PPHLN1, PPIA, PPIAP68, PPIB, PPIC, PPID, PPIE, PPIEL, PPIF, PPIG, PPIH, PPIL1, PPIL2, PPIL3, PPIL4, PPIL6,
PPIP5K2, PPL, PPM1A, PPM1B, PPM1D, PPM1E, PPM1F, PPM1G, PPM1H, PPM1J, PPM1K, PPM1K-DT, PPM1L, PPM1M, PPM1N, PPME1, PPOX, PPP1CA, PPP1CB, PPP1CC, PPP1R10, PPP1R11, PPP1R12A, PPP1R12A-AS1, PPP1R12B,
PPP1R12C, PPP1R13B, PPP1R13B-DT, PPP1R13L, PPP1R14A, PPP1R14B, PPP1R14B-AS1, PPP1R15A, PPP1R15B, PPP1R16A, PPP1R16B, PPP1R18, PPP1R1B, PPP1R1C, PPP1R2, PPP1R21, PPP1R26, PPP1R26-AS1, PPP1R27, PPP1R35, PPP1R35-AS1, PPP1R37, PPP1R3B, PPP1R3C, PPP1R3D,
PPP1R3E, PPP1R3F, PPP1R3G, PPP1R42, PPP1R7, PPP1R8, PPP1R9A, PPP1R9B, PPP2CA, PPP2CB, PPP2R1A, PPP2R1B, PPP2R2A, PPP2R2C, PPP2R2D, PPP2R3A, PPP2R3B, PPP2R3C, PPP2R5A, PPP2R5B, PPP2R5C, PPP2R5CP, PPP2R5D, PPP2R5E, PPP3CA,
PPP3CA-DT, PPP3CB, PPP3CB-AS1, PPP3CC, PPP3R1, PPP4C, PPP4R1, PPP4R2, PPP4R3A, PPP4R3B, PPP4R3B-DT, PPP4R4, PPP5C, PPP5D1P, PPP6C, PPP6R1, PPP6R2, PPP6R3, PPRC1, PPT1, PPT2, PPT2-EGFL8, PPTC7, PPWD1, PQBP1,
PRADC1, PRAG1, PRAME, PRAME-AS, PRAMENP, PRANCR, PRAP1, PRC1, PRCC, PRCD, PRCP, PRDM1, PRDM10, PRDM10-DT, PRDM11, PRDM15, PRDM16, PRDM2, PRDM4, PRDM6, PRDM6-AS1, PRDM8, PRDX1, PRDX2, PRDX3,
PRDX4, PRDX5, PRDX6, PREB, PRECSIT, PRELID1, PRELID2, PRELID3A, PRELID3B, PRELID3BP5, PREP, PREPL, PREX1, PRF1, PRH1, PRH1-PRR4, PRICKLE1, PRICKLE3, PRICKLE4, PRIM1, PRIM2, PRIMA1, PRIMPOL, PRKAA1, PRKAB1,
PRKAB1-AS1, PRKAB2, PRKACA, PRKACB, PRKAG1, PRKAG2, PRKAR1A, PRKAR1B, PRKAR1B-AS1, PRKAR2A, PRKAR2A-AS1, PRKAR2B, PRKCA, PRKCB, PRKCD, PRKCE, PRKCG, PRKCH, PRKCI, PRKCQ, PRKCQ-AS1, PRKCSH, PRKCZ, PRKCZ-AS1, PRKCZ-DT
